microRNA set: AP001628.6
Species: Homo sapiens
Database: miEAA, NPInter mature

microRNAs (31):
hsa-miR-129-5p, hsa-miR-130a-3p, hsa-miR-130b-3p, hsa-miR-133b, hsa-miR-142-3p, hsa-miR-18a-3p, hsa-miR-18b-5p, hsa-miR-19b-1-5p, hsa-miR-216a-3p, hsa-miR-25-3p, hsa-miR-296-3p, hsa-miR-299-3p, hsa-miR-301a-3p, hsa-miR-301b-3p, hsa-miR-323a-3p, hsa-miR-339-5p, hsa-miR-363-5p, hsa-miR-3666, hsa-miR-367-3p, hsa-miR-4295, hsa-miR-454-3p, hsa-miR-4735-5p, hsa-miR-4782-5p, hsa-miR-485-3p, hsa-miR-494-3p,
hsa-miR-520f-3p, hsa-miR-539-3p, hsa-miR-543, hsa-miR-760, hsa-miR-92a-1-5p, hsa-miR-92b-3p
